regulation of DNA metabolic process
Sus scrofa, Gene Ontology annotations

Any process that modulates the frequency, rate or extent of the chemical reactions and pathways involving DNA.

Identifier: GO:0051052
Synonyms: regulation of DNA metabolism
Parent terms: is a regulation of nucleobase-containing compound metabolic process; is a regulation of macromolecule metabolic process
Regulates: regulates DNA metabolic process
Child terms with annotated genes: regulation of DNA recombination (89); regulation of DNA replication (68); regulation of DNA repair (129); regulation of telomere maintenance (48); negative regulation of DNA metabolic process (83); positive regulation of DNA metabolic process (141); regulation of DNA strand elongation (11); regulation of strand invasion (1); regulation of DNA strand resection involved in replication fork processing (1); regulation of mitochondrial DNA metabolic process (5); regulation of DNA catabolic process (5); regulation of DNA double-strand break processing (1); regulation of DNA biosynthetic process (33)
Aspect: biological process
Evidence codes: IEA electronic annotation

Genes annotated directly: involved in, IEA (4):
ACTR5, ACTR8, NFRKB, STN1

Further genes annotated to more specific terms (251):
KMT5A, ACTB, STOX1, SPIRE2, PPP4R3B, DCP2, UBE2V2, TERF2IP, ERCC4, LIG3, TFRC, UIMC1, USP37, DMAP1, SMG6, TEN1, MYC, EYA4, SMCHD1, SLF1, USP51, DFFB, TIGAR, CEBPG, CHEK1,
KLHL15, MRGBP, NOX4, MBTD1, ATM, BABAM1, SMARCAD1, MORF4L2, TNFSF13, CDT1, PDGFRB, TNKS, RUVBL2, NPAS2, JADE1, WDR48, SHLD3, HSF1, KMT5B, PARP1, ARID2, EP300, A0A287B846, LOC102165761, INS,
TINF2, MSH6, HNRNPA1, OBI1, SPIRE1, UBQLN4, PCNA, TIPIN, WHR1, KMT5C, YLPM1, AICDA, TERF2, CTC1, WAPL, DDX11, PMS2, BRCC3, ERCC1, ERCC8, ING5, SPIDR, WRNIP1, CIDEA, HMCES,
ZCWPW1, EPC2, ING3, MCRS1, CGAS, PPP4R3A, HGF, USP1, SSBP1, CHRAC1, FIRRM, MGMT, TP53BP1, BRD8, SLF2, HELB, MRE11, PARG, POLE3, SLC15A4, FUS, GNL3L, TWIST1, SMC3, FAM168A,
PAXIP1, TMEM161A, EP400, TICRR, E2F7, RIF1, POLQ, ABL1, ZNF365, H1-8, UPF1, ATR, SMG1, FOXM1, UCHL5, PML, DEK, SETD7, BAX, WRAP53, VPS72, POT1, F1RX69, PPP1R10, FGF10,
SUPT6H, NUGGC, PARP3, H1-0, SHLD1, TRIM28, RNF169, SMG5, XRCC1, FBXO5, PIF1, PMCH, FMN2, CCDC117, EHMT2, MAGEF1, INO80, METTL4, SENP3, FH, EREG, SETD2, MEAF6, KAT5, INO80D,
WAS, PLK1, HDGFL2, H1-6, IL6, GTPBP4, PIAS4, HDAC10, EYA2, ACRBP, SLX1A, RNF168, YEATS4, MSH2, FBXO4, FGFR4, ORC3, NAT10, INO80E, PELI1, JADE3, TIMELESS, DBF4B, A0A8W4F847, UCHL3,
ATAD5, PRKD2, BRCA1, XRCC5, AXIN2, BLM, ORC5, MCIDAS, PDGFB, MAD2L2, PARN, TGFB1, ATRX, FANCB, RADX, SMARCA5, NABP2, FIGNL1, HELQ, DNA2, RIOX1, ANKLE1, DFFA, TERF1, EYA3,
RNF8, PPP4R2, CLCF1, SLX4, BAZ1A, RTEL1, ACD, NIBAN2, ZNF605, PNKP, H1-7, INO80C, ENPP7, FBH1, ESCO1, ABRAXAS1, SUB1, WRN, ZBTB38, RAD51AP1, SKP2, GMNC, TNKS2, DSCC1, EYA1,
GMNN, SIRT6, LOC102159861, MSH3, DBF4, RAD50, PRKDC, BRPF3, TSPYL2, ENDOG, DHX9, PRKCG, CDKN1A, INO80B, PTGES3, E2F8, DACH1, ACTL6A, PPP4R3C, SHLD2, AGER, CREBBP, HMGA2, BABAM2, CDC7,
TFPT
